# GO0007565 female pregnancy

Organism: Rattus norvegicus
Source: miEAA, miRWalk GO mature

microRNAs (12):
rno-miR-206-3p, rno-miR-320-3p, rno-miR-27b-3p, rno-miR-29b-3p, rno-miR-100-5p, rno-miR-1-3p, rno-miR-99b-5p, rno-miR-99a-5p, rno-miR-383-5p, rno-miR-223-3p, rno-miR-27a-3p, rno-miR-30a-3p
